organelle (part 2 of 4)
Homo sapiens, Harmonizome dataset GO Cellular Component Annotations 2015

Organized structure of distinctive morphology and function. Includes the nucleus, mitochondria, plastids, vacuoles, vesicles, ribosomes and the cytoskeleton, and prokaryotic structures such as anammoxosomes and pirellulosomes. Excludes the plasma membrane. (Gene Ontology, GO_0043226)

Link: http://amigo.geneontology.org/amigo/term/GO:0043226
Set type: cellular component

Genes, continued:
ESCO2, MCCC2, STK31, ALX4, DDX52, PHF2, RTN4IP1, GMEB2, CCDC77, AGPAT1, ANO6, FUBP1, ARFGEF1, AMY2A, HORMAD1, TMEM35A, DAZ3, SLC3A2, HAO2, RPL21, SAMHD1, BBS9, GIMAP8, DCANP1, LIG4,
FOXF2, SUPT6H, MYH9, GDPD3, HHATL, ACTRT1, COX17, MRPL30, SLC7A8, PSD2, FRS2, CELF6, SYTL4, CRK, TIPARP, GLI3, TSG101, RAB3A, CMAS, DGKZ, TSC2, ZNF600, KCTD12, ALDH2, NCF1,
ELMO1, CTNND1, RPS2, ZBTB8B, ELOVL4, C14orf119, ADAD1, SMC2, ZSCAN26, SPDEF, PC, MITD1, RRAGD, ZNF322, RAF1, LACTB, EID2B, RNF114, SLC8A3, IFIT5, ACOT13, MARVELD1, CST6, GAS2L2, H2BC26,
FASTKD5, CACNA1S, DNAJC24, EPDR1, CNN2, VGLL3, ADGRF5, TRABD2B, GABRB2, TGM3, SLC35B2, GOLIM4, UBXN4, ARL3, DFFB, RALB, CEBPZ, CIMAP3, GFRA3, TACSTD2, ARL8B, TXNDC16, S1PR1, SKI, NOTO,
SGIP1, ATP6V1H, CLDN14, PLA1A, ALS2CL, EIF3I, STXBP5, MAPK1, ACBD3, HOXD12, PARD3, OR2A4, NOC3L, HAUS1, ZNF26, ADCY6, HTATIP2, BCO2, MRPL41, RTRAF, DNASE2B, ZNF891, TSEN2, ELMOD2, ABHD11,
HUS1, ZMYM1, SEMA3B, TTLL3, RAB31, ZFYVE1, RTN4, S100A14, CREBL2, TPT1, FAM209A, RXYLT1, KCNJ11, CALR, DAP3, PDZD2, OAT, VPS25, PSMG2, MYO5B, SYNCRIP, GABPA, SMIM14, ZWINT, BCL9,
OASL, ZNF664, GSX1, CHAF1B, HEATR5B, FPR1, LHX8, FRG1, POU6F1, SLC13A3, ACER1, BKGD, MVB12B, OXCT2, UBTF, PPP1R26, KLF9, ANXA11, ETV3, USP17L3, PODXL, CNPY2, PCBP3, SERPINF1, APTX,
NPC2, ZSCAN32, CHMP4C, PKP3, CEMIP2, USP17L12, SERPINF2, FBXO22, TSPO2, AFAP1L1, MAPT, CD44, MAPK8IP1, PNMA3, ZNF213, NOTCH4, REG1A, PPP2R5D, APMAP, GLYCTK, CERS1, CDC42BPB, SV2A, JMJD6, GMNC,
MORC2, ICMT, PRMT1, EFCAB6, H2AZ2, C1S, DDX54, ERP29, TDRD9, ZNF92, RBMY1A1, TMEM64, MLF1, CD53, ZNF589, DHX34, SSR1, RIC8B, COX6B1, MSRB2, PHF7, PCK2, PHETA2, IRF3, RFXAP,
EVL, KIZ, MEX3B, VCX, PHC2, HDAC10, IKBKG, PTGIS, EDIL3, GRPEL2, DPYSL2, NPEPL1, SPG21, INCA1, ACR, PPP2R1B, SV2B, SMURF2, TEX261, CCDC110, MPC1, MFSD8, TGFB3, ZG16B, AZIN1,
TOMM7, PGA5, PRR5L, COL1A2, ZNF280B, CORO6, GADD45G, TRAPPC1, TRIP4, DRAP1, DEAF1, CFAP221, PATE4, KCNRG, DYNC2H1, CDK9, GOLGA3, OIP5, F11R, DPM1, RIOX2, MX2, UBAC1, KANK2, ARF3,
ABCA7, SALL3, RPL31, DCLRE1A, CADM4, CATSPERB, INA, B3GALT5, PCSK1, RFX3, CLDN2, TCEA3, DCTN3, PTPRS, TRIP13, ASAH1, ARPC5L, CAP1, PLCD1, TGM4, DTHD1, ELF3, SYVN1, RGS2, USP17L21,
KANSL3, RAC2, PHF11, RAPGEF6, MTCL1, PRKCH, ZBTB14, SLC2A5, MOB4, KIF1C, PCDHGC5, ZC3H3, TM7SF2, UBL5, RANBP6, CTTNBP2, HSPA4L, MAP2K6, RABL6, PREB, BRIX1, DNASE2, RNASE7, TIA1, ATPAF2,
RABGEF1, STEAP1B, IMMT, MME, SAP25, ZNF266, HSPB1, HDHD2, SYNE1, AGPS, PARP4, KLK3, SEC23IP, SMAD5, MTMR11, DDTL, MTHFD2L, DDX27, TNIP1, MRGPRX2, RANBP3, FLCN, S100A9, TRHDE, BMP3,
VCX3A, DENND1B, GSTP1, UGT2A3, CCN2, YIPF1, TBC1D20, UPF3A, PLK2, ACTR3, RHOJ, DNMBP, BOD1L2, STRBP, ZNF3, ZNF836, ITGA3, UBE2W, ATF7, MIDN, DDX39B, SLN, MRPS14, MED15, COMMD9,
LDB3, MZT1, AFG3L2, SEMA3G, B4GALT7, NPM3, ACBD5, CASP4, ZNF571, HAVCR2, UQCRC1, PRKX, DUSP23, E2F8, IDH1, TFPI, MORF4L2, SLC11A1, IFT46, PROZ, AMIGO2, EGR4, SNAP91, ANKRD6, INKA1,
NAPG, LARS2, PRPF38A, MXD3, NEUROD4, AP4M1, PRRX1, ECPAS, MCMBP, TOB2, BIRC3, PDGFRB, E2F6, SOX17, SMCHD1, SI, MEF2C, PIAS4, GKN1, TUFM, MTRFR, TEN1, STN1, PLPP1, SEPTIN6,
KDSR, XRCC2, RIPK2, KCNJ8, NCALD, MTERF2, ARMC1, RPL26, VWF, ZNF726, MARCHF9, ZNF14, SCYL3, ZNF506, STAMBP, HMGN4, PIP, ZNF782, GRIA2, MPDU1, VPS37C, GADD45A, WDR55, MYH4, KLF8,
BLOC1S2, BCDIN3D, PYDC1, NIPA1, KAT5, EAPP, NEDD4, RALY, MYCBP, NAXE, ZNF155, DDX3X, BCAM, PDLIM3, ZNF541, RAD54L, CALD1, YIPF5, RNF138, SPOPL, CSRNP3, GOSR1, PSMC3, DBR1, CEMIP,
TCEAL1, IFI27, TEX22, TOMM22, RGCC, CALY, OBSL1, FGFRL1, SNCB, CBX4, RCOR1, ZNF605, PTPN14, PACS1, PAGR1, H2BC15, ZNF292, ZNF106, ZNF432, CEP68, EPB41L1, CYP2E1, SNX27, ASXL1, SKA1,
TNFAIP1, IRF4, NEDD9, TUBB4B, IAH1, TP53INP1, NUP133, LXN, UTP6, BTK, ARPC2, ELOA2, RFC2, MMP9, BDH1, XAF1, CNR1, NLRP1, CALCRL, PDZK1, SEC62, ZNF382, STK17A, ZBTB16, KRT27,
ZNF215, SLC16A13, DDX4, PRKCD, BATF2, COL15A1, PIN1, TPPP3, MED28, MEIS1, ANXA10, HAND1, GSTCD, NUDT9, MORN3, IGF2BP3, DLG1, RAD50, TSHZ1, BCAS1, CHCHD2, SH3PXD2B, NPFF, ZNF576, PCM1,
DYNC1H1, MCU, MACF1, SHROOM2, IRF1, CXCL12, SMC6, DDX25, ZSCAN18, GSTA5, CD320, YBX3, ZFP37, SYMPK, CYP4F12, KCNMA1, NAP1L3, ABCE1, CD2BP2, PRKCG, MAP3K11, CHD1L, LRP6, ATF7IP2, REL,
TCF3, AKR7A3, SLC39A13, CCDC62, MARVELD2, STX6, MAML3, VCAM1, UTY, AXIN2, PSD4, ARL6, DUX1, TMEM109, SLC6A13, GPR83, HOPX, EHD3, GOPC, GRHPR, SH2B1, PITPNM1, FTL, KMT2B, NSMCE3,
CYLC1, FRK, TMBIM6, SLC39A2, DYNLT4, RNF32, PBX2, IQCE, YY2, DUSP9, TCF21, CASP12, NUDCD1, N4BP1, PWP1, COMTD1, MTUS1, PSMB6, DERA, RAB38, RNF149, STX18, MT2A, CTSE, SPATA7,
RPL27, MAP7D2, IZUMO4, RPL7A, PEX13, TPI1, RASL10A, GNAL, EI24, STX10, ZIC3, SLC5A9, BACH1, UBE4B, HDAC7, STOX1, FSTL1, SLC30A1, CPSF6, PPP1R9B, KDM3A, RAB11FIP4, VMA21, TMF1, ZNF512B,
YWHAH, ZNF341, CRHR2, FAT2, ACTC1, PGBD1, SLC26A11, ZBED1, ALG12, ADCYAP1R1, DNLZ, SMARCA1, EXOSC3, ANHX, GRHL3, ATP6V0A1, PTP4A2, PLAAT3, RSL1D1, CTH, DUSP5, FTSJ3, STRA13, CCDC40, BBS4,
ABTB2, SSNA1, ZKSCAN7, ARHGEF18, TAF7, PTPRG, NIT1, APC, TRIM29, PIK3R1, GIPC1, SP6, HEXB, RAB40AL, RNF4, ATP5F1B, IQSEC2, ABCB8, ITGAV, ITGB2, RHOD, VPS51, SLIRP, RPL15, SFN,
ITIH3, ZNF580, CEP43, ATP11A, RPF2, CPM, RPL13, VPS13A, MRPL22, RPS18, RHOC, SORBS1, CP, TSPO, CERS4, HP, ZFP42, CIRBP, CD86, SLC31A2, SLBP, AKR1D1, FGFR2, TRIM68, BRCA2,
SYCE3, SLC25A19, ALMS1, ZNF77, GBF1, PINK1, REP15, ETFA, SLC31A1, UFSP1, CIB1, RIPK1, STOML2, TBXA2R, B4GALT5, PCSK5, MYEF2, RFC3, PHB2, HSD17B6, FAT4, AHCTF1, COL6A1, OGA, DNAJC21,
NR1D2, RANGRF, CRADD, ATL2, ZNF709, NCOA4, PARP14, NRSN1, UEVLD, MKKS, ZBTB44, HK3, MAGED1, EIF3A, DACT2, L2HGDH, UXS1, CCIN, GIPC2, HEMK1, PPM1A, HOOK3, CLK4, LOXL1, CRTAC1,
ISX, TRADD, TAF11, ZNF10, TUB, BCAT2, PFKP, ELF1, RCOR3, NUDT16, GIMAP5, ACAT1, TUBB4A, CA9, SIL1, VAMP3, CEP135, RELB, UBE2Q1, TREX1, PROM2, RHBG, LARP1B, KRT71, N4BP2L2,
SYT13, ZNF776, NEB, PURB, KIFC1, WDR77, PIKFYVE, C9, BRSK2, MUC4, S100A5, VPS72, ZNF225, GON4L, FBP1, NFXL1, WRAP53, TNR, NPM2, RILP, SRRT, TMEM74, KIF16B, ZNF771, DYNAP,
KLHL3, EIF2S3, RCC1, CDC45, ZBTB43, ZNF649, TRIM71, EIF2AK4, BUB1, STPG1, ZNF76, PINX1, ZNF563, DNAJB2, DPP4, TRIAP1, UBTFL1, UBXN1, IL16, RAB6A, TTN, NUAK1, HMGN2, HDLBP, BLOC1S3,
BROX, TECPR1, PDIA5, PAX8, H2AC6, ST14, SLC25A13, RANBP2, ZNF30, MYOC, RPS19, CYP39A1, RACK1, ADORA1, USP17L17, ZNF112, ITPR1, MTBP, G0S2, NKX2-5, NECAB1, NRF1, SH3GL3, NAP1L4, PCLO,
RPL3, AP3M1, ZNF674, RAP1GDS1, DYRK3, GPR180, H2BC12, SEC13, ACP2, ZNF180, NME4, DGKI, KCNA1, COPS5, TMEM256, FBLN2, CDK7, CAMKK2, TENM4, MSH6, PIWIL2, COL18A1, CDX4, HOXB3, GNS,
ZNF184, EIF2B5, CDK5R1, HELQ, TRNAU1AP, NFATC2IP, GASK1B, EIF4E, HNF4A, BSG, CENPC, AKAP11, SMIM1, SAMSN1, ARHGAP26, OGFR, C6orf120, ZBED6, NR2E3, ALDOA, FAR2, SOX9, ZNF160, CDS2, ACAD10,
UBE2V2, OCIAD2, PCGF5, DCTD, NFE2L1, EBNA1BP2, ZNF574, CEP85L, ATP2A1, SUCO, FOXO4, CDK1, PDE3B, SLC38A10, RARRES2, ANXA2, SPAG6, KRT75, PARP9, RASGEF1B, SCG2, BEX1, MARCHF2, GDF15, BTBD6,
PUM3, H2AC1, ACOD1, SCAMP2, ELOA3BP, ACY1, DRP2, STRC, CLSTN1, ZNF705A, IRX1, SGO2, AP4S1, MPP4, ZNRF1, ZNF841, VGLL1, TANGO2, TRIM35, SPDL1, PTCD3, IFT122, TXNDC2, INHA, NT5E,
VTI1A, EHF, UBP1, ELOVL6, CHMP1A, DIMT1, PCBD2, TNF, FMN1, PDGFRA, CBX2, C6orf136, RNF216, JAGN1, CCT4, BHLHA15, COX14, PGA4, BRINP3, ANP32B, RESP18, FABP5, TRIM69, ASH1L, NDUFAF8,
TRPC4, RELT, SNU13, ANK2, CYB5R1, ALK, RPS4X, TTK, TMBIM1, MYH1, INVS, MOSPD1, ZNF549, KLF3, CDCA5, GALC, KIF3C, SAV1, EME1, TRA2A, PRDM4, MPLKIP, ADRB3, UBA7, GBA2,
POLB, FNDC8, CPNE1, KDM5B, CROCC, CRHR1, MRFAP1, POLG2, ZSWIM9, CRISP3, XPA, CALCA, LDB2, AIFM1, PDXP, EDEM1, SUB1, COPS4, PIGG, PALS2, POLR1G, SLC39A14, ANXA8L1, GRN, DTNBP1,
VPS26C, SKOR2, DMRT2, RAP2A, KIF11, SCRIB, SLC6A19, NGFR, ZNF182, QTRT1, RIOX1, GOLGA8O, MSRB1, ZNF334, ABCB6, PLXNB2, CWC22, RAPGEF1, FGF22, PITX3, HINT2, TST, KPTN, NOL12, JTB,
TRAPPC6B, FOXO3, ZWILCH, TESC, BRIP1, RFX5, RNF20, ETV5, INO80D, RNMT, ACLY, FEM1B, LOXL2, PABPN1, PITX2, CIZ1, PTPN23, ZNF530, MGST3, COX20, NEFH, EBF4, GLYAT, NDUFB10, UCHL3,
IFIT2, SNURF, ZFP36L2, CFAP20, TNRC18, ALAS2, ZNF624, ATP6V1E2, SERPINB9, EEF1AKMT1, KLK11, TLK2, CLK2, TTYH3, CDC42BPA, DRAM2, SAA4, SNAI1, APOBEC3H, SPACA7, CAPS, TLE3, MIEF1, ZNF710, COA4,
DDO, IGF2R, AMOTL2, UHRF1, YIPF6, YIPF3, SOD1, PMS2, P2RY13, TMC5, RECQL, KIFBP, VPS13C, IGF1R, PPP2R3C, RBM47, ARMC3, GAR1, TSPY2, PHTF1, HDAC5, DYNLT3, SQSTM1, CNN3, SLC12A3,
SBF1, DAZL, HDX, PREPL, ZNF446, MYC, ZSCAN5A, PIWIL4, TCERG1, HSPG2, TUBB6, PHTF2, CAMKMT, CABP2, SERAC1, TMEM216, GATA1, COX8C, TCEA2, TRRAP, KIF20A, ZNF146, DCP2, HOXB1, RIPK3,
MRPS15, ZNF562, PEX16, C5, CXCR4, OXSR1, KDM1A, CPEB3, ACOT7, BRCC3, RPAP2, SERPINB4, TIRAP, YARS1, UBE2T, NRAS, CLDN5, ADD3, PRKAA1, DAD1, TSPYL1, NT5C3A, ZNF845, FECH, YWHAE,
ORC5, ABCA4, ZNF543, RPL11, CISD2, ARHGDIG, SHOX, RAP2C, ELAC1, ZSCAN22, MCC, UTP4, RPS27A, SFXN3, ABCB9, NIPSNAP1, TBC1D17, SMPDL3B, AK9, SMC4, RNF128, TCIRG1, MRPL20, CD46, RPL8,
AURKA, C16orf89, CEP295NL, UQCC2, PRR27, HACE1, SKAP1, SLC30A2, ZNF250, ST6GAL1, ZNF468, TSC22D1, TJP3, RILPL1, ODF4, ZNF22, PTPN22, PLIN3, PBLD, NAGA, NOL8, ZFP30, RNF152, FLT3, PFDN5,
ZNF835, IKBIP, ZFX, CORO1B, MKNK1, MSANTD4, VGF, ZSCAN23, SNAPIN, LAGE3, STC2, ST3GAL4, TUBB8, SIAH2, UTP25, TCEAL8, USP16, AURKB, DMKN, ZNF208, EEF1A2, RAB41, PCBP1, HASPIN, GTPBP10,
AOC3, HOXB9, MSRB3, ZNF80, ZNF121, FOXK2, XIAP, ENTPD6, RGS22, RAD18, ACSL3, CTSZ, CAPN7, ACTL7B, IQSEC3, EFCAB7, ZNF84, PPP1R9A, DRG2, RBFOX2, HMGCR, STARD13, SERPINB6, TUT4, DDOST,
CPS1, CBY2, ZKSCAN4, SCAMP3, PRXL2B, CEP72, MIR9-1HG, POLE2, HS6ST2, PCLAF, PCYOX1, SAA1, WHRN, GRHL1, TDRD7, RBM8A, ATP9A, NEK6, EPHA10, SPRR1B, EVX1, COG7, RBM42, GLYATL3, SULT2B1,
HAO1, ALCAM, ATG2B, ZBTB42, UCK2, RPL30, RAB1B, SYT17, RAB30, STEAP4, PPP1R10, CELF2, LILRB4, SNX32, PDHA2, CTDSP1, SHMT2, TELO2, ZNF655, HOXB4, ALKBH2, DPYSL3, TMED9, UBAP1, VPS13D,
PDIA6, BNIP3L, ZNF268, PDE4B, ANKRD13B, RNF144A, OLFM4, SETMAR, WAS, TP73, HMGB2, SH3GLB2, PALLD, GLI2, CCNG1, BBS7, COL12A1, PABPC1L, GSN, CNOT4, WFS1, NEK1, A1CF, ZNF626, SPRN,
CFL1, SLC44A1, PPP2CB, KDELR1, RPS9, FASTK, MBD4, EOMES, ZNF445, RPS11, CAPN5, GAREM2, MAD2L1BP, MYBBP1A, XYLB, PLA2G3, ORC4, FOXN4, UQCC5, MDH1, CSTF2T, AMT, SUPV3L1, WWP1, OXT,
DPP7, YBEY, EEFSEC, CYP2C9, CAPN3, PRKRIP1, WIPI2, SERPINE1, BANF1, MIP, LAMTOR1, SPIC, TSHZ2, AKR1A1, CXADR, UGT2B11, ATP1A1, KLHL20, CAPNS1, DPYS, BAIAP2L1, CDC7, SLC39A4, ZNF396, BTN2A1,
MSH2, ZNF639, ARRDC4, PLD3, NEURL4, NKX2-4, FARP2, NDUFAF6, ZNF219, NDUFS3, ERC2, RERE, JDP2, PRDM6, CD74, C1GALT1C1, TSC1, CSRNP1, ADCY1, RAB36, UIMC1, ADHFE1, PYCARD, TMPRSS2, MRPS31,
ZNF99, RNF151, ZNF451, PRKCA, DARS2, GSTA1, DCLRE1C, BST2, FAF1, MT1H, NEUROG3, APPL1, LHPP, RBP3, FOLH1B, HOXA9, ALPK3, CCNT1, TEKT4, ERCC6L2, CD177, PPCS, NPHP4, DMRTB1, ATP6V1G1,
AKR1C1, PTCH1, FOXL1, MSMB, BCL2L15, SENP1, ZNF648, CCDC14, PKIB, ITGB4, STK11IP, MGARP, COG3, LYVE1, TGFBR1, BLOC1S1, GAA, SLC22A8, DCAF1, UQCRH, NAF1, TMEM117, TRAK1, CDK5RAP3, UTF1,
TGM2, DMTN, A4GALT, COL26A1, NDUFC1, NOVA2, MESD, COA5, AXL, CYBRD1, ZNF248, REPIN1, VAPB, EYA3, WDR5, PTPRJ, PEX19, VDAC2, DNAJC30, SYN3, HCFC2, WDR44, NADK2, MAGOH, ACSL6,
USP32, YWHAG, BUD23, GOLM1, AURKAIP1, SPAG16, WRAP73, SAR1A, KMT2D, SSPN, DAAM2, MAN2B1, HHEX, VDAC3, PDF, CCL2, SEC22C, ARID3C, SERPINH1, LRRN4, AKAP12, MAD2L1, AOC1, ATAT1, B4GALT3,
CHCHD4, MEIG1, CLVS1, FXYD2, MED13, SLC30A3, ZNF326, PES1, GEMIN2, SP100, CDKN2A, SCAF1, TOX2, TACR3, DRAM1, SLC38A1, UNKL, MYH3, SCMH1, TM9SF1, LHX4, MIEF2, NGDN, ACTL9, SPTBN5,
RFX4, HES2, FEV, PLK1, KIF2C, L3MBTL3, NSMCE1, GSTO2, EIF1AD, FH, MIOS, ZC3HC1, NCSTN, ZNF575, DUX3, ERLIN1, ABCA12, SKIC8, TBX4, PSAT1, NOC4L, KRT84, QPCT, SDCCAG8, LPO,
BCL6B, BATF3, KLF13, CAMK1D, SPATA18, FBXO25, USP47, ZNF317, ANXA9, RAB21, ZNF431, RPL35A, OGT, NLRC5, TOR1AIP1, PHYH, PBXIP1, PRCC, STX17, NDC80, DOCK4, SLC22A6, SLC25A3, GATAD1, FRG2C,
CNTNAP2, ROMO1, CBX1, VEZT, AKT3, ZMIZ1, CRHBP, SERPINB5, SPTAN1, ATMIN, XRCC6, HINFP, RAPGEF3, HOXB6, ROPN1, NQO1, AP3B2, PRPF31, IMPDH1, ALDH3B1, YTHDC2, HLX, MIEN1, MYCT1, ZNF32,
PRX, WDPCP, SLC10A2, NOL6, RTN3, PIR, UGT1A8, SHISA5, PI16, MACROD2, MAGEF1, ZNF875, CITED4, SNAPC4, RGN, LDHC, GORASP1, PRMT8, TMED4, PIM1, FA2H, GNAT1, ENKUR, SPATA31F1, SLFN5,
ZBTB32, ZNF579, GPS1, DPCD, DNAJC9, ELOA3DP, RTN4R, BCKDHB, TRPA1, MOCS1, RRAGA, JUND, TUBB, GSDMC, LDLR, ZNF441, SMAD7, CYP2A7, KCTD13, ATP7A, PALM, LDLRAP1, COX5B, PTN, ZNF621,
VSX1, CORO1A, ZHX3, ALG1, STAG1, MRPL14, PRP4K, DNAJC19, PARP2, FOXD2, PTCD2, EMID1, CLPP, SYCP2, ACSL1, ABCA2, GCFC2, ADGRV1, SORT1, TYMS, CCNA2, DCPS, VAMP2, CALCOCO1, MBP,
PEBP4, PRDX1, SOCS1, SPDYA, UBE2L3, NSD1, TTLL4, HTRA2, F2RL1, IDH3A, URB1, MAGEC2, AGXT, FGB, PARVG, GIMAP7, HDAC11, STEAP3, AKR1C3, SEPTIN10, DRGX, KDM6A, HNRNPH2, STAG2, REST,
MTG1, TRIM67, GABARAPL2, ZNF730, CTSL, TBCA, CTSV, MTF1, RYR1, TMSB10, NAA15, ADNP2, COMMD7, NEU1, AMBP, LZTS2, ENPP7, CASS4, SOD2, CDK11B, SAG, UPF1, SSC4D, METAP1D, BTAF1,
TCFL5, KHSRP, DPH3, CR1, MRM2, ZSCAN30, THAP6, KATNAL1, SIAE, HAUS3, IFT20, CDC16, CYTH3, KPRP, MPHOSPH8, TRNT1, TRIP11, ADAP1, BEX3, TCTN2, MACO1, CRCP, ACKR4, NSDHL, RPA2,
POU5F2, LMX1B, VAT1, TOP2B, KRT77, KRT17, PSRC1, PTTG2, MYO5A, CHIC1, OPRD1, RPL23A, RGS20, NTAN1, SNW1, TICRR, PEX10, SERPINA3, OLIG2, SCML4, ANKRA2, RAB11FIP1, ANXA3, SREBF1, NUP153,
TPRKB, PLSCR2, LRP2, SIRT4, MNT, ZNF524, FNDC4, HMGB1, VSX2, FLRT2, UTP14C, ZNF43, SSBP2, GLIS1, LYL1, TMTC1, SLC22A4, RAB13, UPF3B, INSIG1, TJAP1, DOP1B, CDC37, STAT1, TOX3,
PTPN6, GLS, MRTFA, ACTN3, SMU1, SLC22A11, OSGEP, SYT3, HMGXB3, SUMO1, DYM, SURF4, URM1, ITPKC, PPP4R3A, RIN1, ITGAL, PROX2, LYPD2, KIF12, ATP6V0A2, ZNF593, PDIA4, RRAS, GLB1,
FGF14, NCBP2, FUT8, MEOX1, ZNF646, RBM22, DLK2, NAT10, PRMT2, ARMC9, MED12, SYTL5, TMPO, HNRNPR, TRAPPC6A, PXDN, MYF6, ZNF672, PTRH2, PRKD1, SLC25A27, GAS2L3, KLK5, HOXA5, SATB1,
HOXC8, ACTRT2, DTL, CDKN2AIP, TTLL7, H2BC18, POLE4, BCS1L, LONP2, UNC45A, SOX12, SLC15A2, ASL, DNM1L, FRMD1, INPP5A, ALDH6A1, TSPOAP1, TLR7, FOXI3, RHNO1, BST1, ENPEP, NSL1, CBLIF,
KIAA0586, TMA16, ONECUT3, KDM4B, BIRC8, NFS1, KLF10, USP44, NAA20, RSPH9, PUM2, SDF4, ZNF587B, ZNF414, ZNF770, COX4I1, MTMR2, CDYL, RAP2B, JPH4, SERPINB12, LSM11, PRORP, ANKRD7, PRPF18,
ZNF787, MEGF8, ASTN2, ADCY3, ZNF653, POLRMT, SERPINB13, FOXR2, ZNF569, HMOX1, RPS27L, S100A10, SGSH, PDK1, ZNF775, MAPKAPK2, SLC9A9, COL6A3, PPA1, DIABLO, NKX6-2, SP140L, HSP90AA1, ZNF850, CFAP70,
NIPSNAP3A, RCC1L, ELOVL2, PNO1, MAP6D1, SGPL1, NUDT5, SLC2A3, ATP6V0C, HMGB4, NOL3, NID1, NAPB, PKD1L3, VPS35L, IQGAP1, SOHLH1, RBMY1B, MFN2, NBR1, PANK1, CSK, PPFIA2, GATD1, WASHC3,
KRT15, BEX4, MID1IP1, PTGES3, SLC35C1, ZNF430, NEDD1, TRMT6, MTUS2, PCSK9, EPN1, FBXW11, COL6A2, ATP5PB, GORASP2, TCEAL7, SNX15, FEZF2, UBQLN2, GOT1, MARK2, BABAM1, SETSIP, ZBTB49, OSBPL9,
ZNF442, TMX1, HNRNPA2B1, IP6K1, IKZF3, PHF8, SCAMP1, NHEJ1, LRP1, SERPINA5, TM9SF2, FMNL1, CKAP2L, SLAMF6, POU2F3, MAOA, VCP, DZIP1L, RBKS, FMN2, COBLL1, ARNT2, VOPP1, TNKS, BCL2L13,
SEC61B, MYO6, DNTTIP1, HSF5, CFAP53, PPARGC1A, OTX1, KLHL27, PPP1R42, RAD9A, DCD, MGAT5, HADHA, NR1H3, TEX10, ACTN2, MTPAP, GNAI2, SPTBN1, GNA14, GPD1L, NR3C1, TSPAN8, DDX53, DNASE1,
SLC66A1, SHH, IMP4, CD70, DCLK2, UBXN2A, AKAP10, S100A8, DNPEP, TRNP1, USP17L22, DYNLRB1, CNOT6L, RPS23, CASZ1, RAD21L1, SAGE1, NOP56, ANKFY1, MYO1D, PLEKHG5, GSR, SERINC3, TMX4, DBF4B,
SLC25A6, PEF1, ITLN1, STX11, RAB19, PNLDC1, KCNJ2, ERG, ALOX15, XBP1, SUCLA2, MRPS11, CCDC85B, GBP2, KIF23, GNB4, RAB5A, FN1, HSCB, AMER1, CABLES1, CABS1, CTNNBL1, HSPA14, GPR143,
PAH, PYGB, FCHO2, NTMT1, CUL5, UBA1, ATP8A1, SLC15A3, LMNA, ATP6V1B2, EFHC1, SCO1, POMGNT2, STXBP3, IGFALS, ZNF17, TOR3A, ATP1A2, GPR161, GINM1, PRDM16, ZNF805, EIF2AK2, POLR2F, NKX1-2,
BRD8, SEC14L2, C1QTNF9B, SYT7, NDRG4, BBS10, USP17L13, HDAC4, ZGLP1, CES3, XPC, TMEM70, SARNP, STRAP, CCDC136, CD36, CCNY, MUC5B, RBM28, GOLGB1, ATP7B, MAML1, NME7, GMPPA, TCF23,
EXT2, TACO1, TMEM97, SPANXD, FIZ1, RGS7BP, PCOLCE, KIF3B, EFEMP2, MSI1, WAC, SKIC2, RAI1, SUMO4, PAPPA2, MYL12B, AZU1, NOP16, LHX3, NKX3-2, DBNL, JPT2, ISOC1, ZNF91, ITPR3,
DONSON, NUDT21, NUP98, FASLG, MUC13, HAT1, ESD, DNAJA3, SRP68, SRP54, EPS15, FGF4, SULT1C2, SPG7, SMPD4, DDX3Y, EPS8, C5orf63, ALAS1, RP1, MYH14, DDX24, PGM1, NPR3, GRID1,
DMP1, NTRK2, STXBP1, TP53AIP1, ZNF484, EPCAM, TINF2, SUV39H1, INSM1, ZNF544, THUMPD3, WDFY3, GALT, VBP1, PDK4, BAZ2A, AGO4, CFAP74, FGF18, RABGAP1L, PNMA1, KDM5A, CASP8, RHOT1, ARHGEF25,
ZPBP, CTSF, STAT5B, REEP2, MICOS13, ACOT4, RGS12, SHBG, ADAMTS1, IST1, HIPK3, COLEC12, PNCK, RPL9, GYPA, GCM2, FHL1, SSTR3, MAPK8IP3, CPNE6, UACA, FLT1, CRTC2, LIPG, OCIAD1,
ZNF28, HERC6, RARS1, CDC25B, MED14, TTR, FOXQ1, SYT1, TGFB1I1, PFN4, RBM5, ZNF101, DCLRE1B, ZFPM1, ZIM3, PKP1, MAF, MPC2, VPS50, SGO1, ACTR3B, SFTPD, CYP19A1, MLEC, TALDO1,
ZNHIT1, HBS1L, KIF2A, GOLGA4, ENO3, ZNF205, PDCD10, CD48, GCM1, SCAPER, POMP, ADRA1A, USH1C, SNRNP200, ZNF8, MRPL47, ITM2C, ELOB, ACADL, ZNF469, RPS10, CLN8, CSNK1G1, ZNF439, BRAF,
M6PR, HLA-DRA, IFT38, ZFP3, PRMT7, C1QB, CYP2C8, ZNF662, THSD4, PLEKHA1, FTH1, SEMG1, NCOR2, TAF10, DNAJA1, ZNF552, ALKBH4, MAOB, UGT1A3, ANKRD50, EIF5B, SOAT1, MAN1A2, PAK6, CNOT3,
RPP21, MLH3, LLGL2, SSR2, ASH2L, ZNF407, TMEM38A, LEO1, PPP1R1B, GPA33, CCDC25, USP17L8, PABPC4, POLR2H, SDHAF1, NFIA, FOXP3, ZBTB24, KIF17, GFRA1, ZNF362, ZMYND15, RNASE4, GSTK1, EIF3H,
HSP90B1, GOLGA6C, ZNF766, HID1, TBX10, ATP6V0D2, CFHR3, MND1, ATG9B, GOLGA8M, CHMP2B, TCN2, CD300E, TTC8, LAD1, ZNF488, AGRN, EN2, FOXI1, CDK5RAP2, FOXD1, APRT, CTNNA3, NOL10, ZNF229,
CAMK2D, LRPAP1, EDC4, CD38, RPS3A, DEK, IGFN1, PNKP, NPY2R, SUN2, CLSTN3, RPL34, SRSF8, KRT8, RPAP1, PKD2, ZDHHC11, CNOT8, DEFA5, TLCD3B, MBTD1, NIPSNAP2, LSM6, SYNM, DLG4,
ZNF622, PARK7, FAM9C, HAGH, ZNF609, NDN, TMPRSS3, COG1, ZFAT, FGF7, FGF9, CLU, PAFAH1B2, ZNF276, NAT14, CPE, CDK13, FOXD4L1, ZNF280D, LAMTOR3, EGLN1, POU3F1, CPAP, LRRTM1, SRSF4,
MRPL54, MLXIPL, CDCA7L, PGAP6, PPM1H, RMND1, CBFB, TGS1, USP36, CDKN1B, HOXD3, SPRYD4, OPCML, ATF3, PMP2, ALDH9A1, NAB2, ICAM1, SNRNP35, ABCC12, POLL, MITF, ECRG4, SLC23A1, GRHL2,
CRISPLD1, CYP2F1, OSBPL1A, POC1B, CD63, RASSF5, CARF, MTFMT, FUBP3, GALNT3, EFR3A, SOX15, PAM, RING1, MGME1, ANP32A, FMO3, TMEM65, ASCL4, AP1M1, PDCD11, TOP2A, GTF2IRD2, RNF187, ZNF658
